GO term: regulation of membrane repolarization during cardiac muscle cell action potential
Species: Homo sapiens
Database: Gene Ontology annotations
Description: Any process that modulates the frequency, rate or extent of membrane repolarization during cardiac muscle cell action potential.
Identifier: GO:1905031
Parent terms: is a regulation of membrane repolarization during action potential; is a regulation of cardiac muscle cell membrane repolarization
Regulates: regulates membrane repolarization during cardiac muscle cell action potential
Child terms with annotated genes: regulation of membrane repolarization during atrial cardiac muscle cell action potential (2); regulation of membrane repolarization during ventricular cardiac muscle cell action potential (7); negative regulation of membrane repolarization during cardiac muscle cell action potential (4); positive regulation of membrane repolarization during cardiac muscle cell action potential (3)
Aspect: biological process
Evidence codes: IEA electronic annotation; ISS sequence or structural similarity

Genes annotated directly (2):
- FLNA (filamin A): involved in, ISS (occurs in fetal cardiomyocyte) PMID:24951510
- SPTBN4 (spectrin beta, non-erythrocytic 4): involved in, ISS; IEA

Further genes annotated to more specific terms (8):
- MIR133A1 (microRNA 133a-1)
- MIR328 (microRNA 328)
- CASQ2 (calsequestrin 2)
- NOS1AP (nitric oxide synthase 1 adaptor protein)
- NOS1 (nitric oxide synthase 1)
- KCNE3 (potassium voltage-gated channel subfamily E regulatory subunit 3)
- MIR1-1 (microRNA 1-1)
- RNF207 (ring finger protein 207)
